Disease: Autoimmune disease (systemic) NOS
Species: Homo sapiens
Database: DisGeNET, all sources
UMLS: C2895206
Class: Disease or Syndrome

Score below 0.1, mostly text-mined (37):
BTK, TNFSF13B, PSIP1, AIRE, FCGR3A, TNF, FAS, ASS1, BCL2, CD69, CRP, DNASE2, FCGR2B, FCGR3B, GRN, NR3C1, HLA-DRB1, IFNG, IL1B, IL12B, IL12RB1, ILF2, ILF3, LGALS3BP, MAN2A1,
ABCB1, TRIM21, TRBV20OR9-2, TGFB1, TNFSF13, G3BP1, CXCL13, FOXP3, IL23A, IGAN1, ITCH, VGLL3
